orofacial cleft
Saccharomyces cerevisiae S288C, Alliance of Genome Resources disease annotations

A physical disorder that is characterized by cleft lip and/or cleft palate that result in feeding, speech and hearing problems caused by failures during development.

Identifier: DOID:0050567
Synonyms: CLEFT LIP/PALATE; cleft lip or cleft palate; nonsyndromic cleft lip/palate; nonsyndromic orofacial cleft; OFC; orofacial clefting
Parent terms: is a physical disorder; is a syndrome; is a Jaw Abnormalities; is a Mouth Abnormalities; is a lip disease
Child terms with annotated genes: orofacial cleft 10 (1); cleft palate (12); cleft lip (6)
Evidence codes: IEA electronic annotation

Associated genes (4):
- ACS1 (acetate--CoA ligase 1): implicated via orthology, IEA based on ACSS2 (Hsa)
- ACS2 (acetate--CoA ligase ACS2): implicated via orthology, IEA based on ACSS2 (Hsa)
- GTT2 (glutathione transferase GTT2): implicated via orthology, IEA based on GSTT1 (Hsa)
- MYO1 (myosin 1): implicated via orthology, IEA based on MYH9 (Hsa)

Further genes annotated to more specific terms (16):
ADE3, BIM1, CDC42, FKH1, FMS1, HMT1, MET12, MET13, MIS1, PMT4, RSP5, SAC7, SMT3, TUB2, UFD1, YHP1
